# Cdk2 Inhibitor II

Organism: Homo sapiens
Source: Probes & Drugs

Targets (18):
- CDK9 (cyclin dependent kinase 9): cellular pActivity 5.96
- CDK7 (cyclin dependent kinase 7): cellular pActivity 4.71
- CA2 (carbonic anhydrase 2): biochemical pActivity 7.02
- CDK4 (cyclin dependent kinase 4): cellular pActivity 5.55
- MNAT1 (MNAT1 component of CDK activating kinase): cellular pActivity 4.71
- CCNB1 (cyclin B1): cellular pActivity 5.89
- CCNT1 (cyclin T1): cellular pActivity 5.96
- CA12 (carbonic anhydrase 12): biochemical pActivity 7.18
- CA9 (carbonic anhydrase 9): biochemical pActivity 7.61
- CDK5 (cyclin dependent kinase 5): cellular pActivity 6.13
- CDK2 (cyclin dependent kinase 2): biochemical pActivity 7.22
- CCNH (cyclin H): cellular pActivity 4.71
- CDK1 (cyclin dependent kinase 1): biochemical pActivity 6.11
- CCNA2 (cyclin A2): biochemical pActivity 7.39
- CCND1 (cyclin D1): cellular pActivity 5.55
- CCNE1 (cyclin E1): biochemical pActivity 6.97; cellular pActivity 7.51
- CA1 (carbonic anhydrase 1): biochemical pActivity 5.43
- CDK5R1 (cyclin dependent kinase 5 regulatory subunit 1): cellular pActivity 6.13
